# PMC9288051-13046 2022 2428 MOESM5 ESM.xlsx-Super Enhancers In T-ALL3-OVERLAP GENES PAX5

Organism: Homo sapiens
Source: Enrichr library Rummagene transcription factors
Set type: gene sets mined from supplementary tables of open-access papers
Resource: https://rummagene.com/

Genes (372):
FHDC1, PLD1, CRYGS, NEURL1B, LAT2, TBC1D2B, SMARCA2, DAD1, PRKCH, TNK2, BCL6, EXOC3L4, TRIP4, GALNT2, SH2B3, MGAT5, ZFP36L1, RIPOR2, MBP, BANP, TXN2, WIPF1, LCP2, ARHGEF17, IRF2BP2,
PRKCE, SKAP1, HIRA, ADCYAP1, HIVEP1, IQSEC1, BICD2, DDX17, CELF2, FYN, ETS1, UBAC2, ZNF217, ATF7IP, MED13L, NEIL3, UCK2, FHIT, TNRC6B, UTRN, IGLL5, CNST, IKZF1, SV2C, DUSP10,
MNT, C2CD2, PIP4K2A, DTX1, RTN4R, TBC1D14, NEK10, B4GALT6, TEC, PTPN7, FNBP1, KLF6, IQGAP2, TNFSF10, XBP1, BCR, KDM2B, CDC42SE2, PSMA6, MGLL, SSBP3, RAC2, TGIF1, CRADD, LASP1,
SNRK, UBE2R2, PAFAH2, CPT1A, PTMA, FTO, SCUBE1, PLEK, FOXP1, STARD3NL, DYRK1A, CD3E, LAPTM5, HRH2, ARID4B, ATP2C1, SSH2, INPP5A, ARAP1, HMBOX1, SEMA4D, IGF1R, ANKRD11, ANP32A, TCF7,
RALGDS, BLK, MACF1, CYTIP, PTK2B, PDGFRB, MX1, RASA3, RAB18, TTC7A, ADGRE2, LARP1, ZMYND8, ERG, ADGRE5, LPIN2, NRF1, PTP4A2, TP53INP1, RANBP2, P2RX1, PRKCQ, OAZ1, DNMT3A, ITGAE,
UMODL1, NEK7, SPRY1, AKNA, XYLT1, ITM2B, WASF2, CAMK1D, KDM6B, BCL2L1, DNAJB12, NCOR2, VAV3, CHST11, ZFP36L2, BLM, RFX8, MAP1LC3B, GNAQ, HDAC7, CDK6, ECE1, ARID5A, DIDO1, SKI,
TGFBR2, ZC3H4, PRKCB, TMEM131L, ERGIC1, APOL3, LDLRAD4, ANP32B, ARHGEF3, MBD6, LIMS1, SIK3, ARHGEF7, CTCF, HNRNPF, SMAD6, OSM, ATG16L2, SMG6, ICA1, PDE4D, STAT5B, TASP1, CCNY, ERAP1,
CBFA2T3, ARID1A, IGF2BP2, TNRC18, TAB2, OSBPL3, APOL2, MOB1B, FRMD4A, ARHGAP15, CDKAL1, STAM, PLXND1, TKT, APOL4, MACROH2A1, TAGLN2, BPTF, CRTC3, RAI1, TRANK1, CMIP, RPTOR, PER1, BMF,
MAP1LC3B2, EHD1, BCL2, SLC19A2, SLC37A1, SMAP2, CD248, GRAMD4, SH3BP5, RAB11FIP1, GFI1, ZNF609, GATAD2A, CMTM8, SOX4, FAM117A, CIC, RREB1, MLXIP, AFF1, BCL11B, GLRX, MCTP2, RAP1B, EVL,
BCL3, PPP6R1, TMSB4X, RNLS, RAP1BL, CHSY1, TPM4, RNF44, FOXO3, AKAP13, APOL1, ARHGDIB, HIVEP3, ITPR1, BCL11A, MBOAT1, TBCD, PAM, UBE2D3, FAM107B, SLC45A4, INPP4A, ZBTB16, MEF2D, PBX3,
JARID2, RAB27A, ILRUN, ELF1, ACTN1, CMTM7, AOAH, CXXC5, ATXN2L, TRIM8, DUSP2, PNRC1, UXS1, VANGL1, CIB4, DUSP1, VPS37B, KLF12, TMEM52B, STIM2, RUNX3, ETV6, RORA, PHF12, SERINC5,
FSTL4, HIVEP2, RCSD1, SMAD7, GLIPR2, CYTH1, LCK, PHF20, TXNRD2, UBASH3B, CCND3, EEPD1, LRCH1, ZC3HAV1, MICAL2, CD82, MAP4K4, ABCA4, UBE2J1, APBB1IP, KCNK5, ARPP21, RPN1, MIPEP, PRIMPOL,
HIPK2, ADA, ETV5, MX2, ATP2B4, PRDM1, VAC14, PIM1, MAN1A1, TNFAIP8, RAPGEF1, ANP32CP, CAPZB, NMUR1, MDFIC, SLC38A1, HK2, SUSD6, KLF13, ARHGAP25, NFX1, FMNL1, ZMIZ1, ACTN4, LRIG1,
PDE4A, NSMCE1, CLEC16A, ESYT2, UST, MYH9, INSIG1, SERTAD2, SPTBN1, ICAM2, SF3B1, MIDN, CCDC88C, BCAS1, PLCB1, CD99, CD84, PHB1, MSI2, ARHGEF2, PTTG1IP, SLC6A6, TK2, FNDC3B, STK17B,
PRDM2, TOX, INPP5D, IL2RA, ABHD17B, RIN3, CASP8, ZNRF1, NDST3, NFATC1, CD34, PREX1, RHOH, ST3GAL1, IGLL1, GAS7, LNPEP, ANGPT1, LRRFIP1, SUPT3H, MED15, NINJ2

Study: PMC9288051
